# POU1F1 (POU class 1 homeobox 1)

Organism: Homo sapiens
Source: ChEA3, GTEx co-expression library
Content: the 300 genes whose expression follows the factor's most closely across GTEx samples

Co-expressed genes (300):
IGSF1, PRL, NEUROD4, SIX6, BAIAP3, MIR7-3HG, ARHGAP36, LHX3, MYO15A, COL22A1, GPR50-AS1, GH1, LINC01201, HTATSF1, PROP1, CHST8, ASIC4, PLD3, NNAT, LINC00632, VWA7, POMC, CHGB, FAM163A, ARFGAP1,
RIMBP2, GPR50, GHRHR, KSR2, BPIFB3, SCG5, GHSR, PHF21B, LHB, CGA, NLRP1, OTOS, IRS4, PCSK1N, ZP1, GJB7, ZNF10, PTPRN, COL11A2, REC8, CFAP91, ZNF667, INSM1, C21orf58, GOLGA2,
GNB3, GNAS, VWDE, TGFBR3L, MIAT, TP53BP1, TRPC3, TTC3, RTBDN, PAXBP1-AS1, TRHR, TPH2, CUTA, QSOX2, COL9A2, CUL7, CNGA3, EOLA1-DT, EMC10, LINC01586, DRD2, SLC4A8, AGO3, COG7, NAALAD2,
CERK, CDKN2A, TMEM61, DLK1, P4HTM, MAGED1, CDRT4, CFAP47, AHI1, CELF3, RADX, UNC79, TMEM63C, ZBTB9, TSHB, RAX2, FBXO16, FOXO6, ZFR2, SMPD4, ARMCX2, SYNGAP1, CEP126, NSG1, VWA5B1,
P3H3, TBX19, CFAP95, C14orf39, IFT27, GCK, UGT2A1, AMPD2, SEZ6L2, CITED1, DPH1, FSHB, CHD5, C2orf15, FFAR4, YIPF2, OR10G3, CSHL1, PLXNA3, RIIAD1, LINC01257, LINC00665, TMEM244, CPSF7, ZSCAN1,
ATP8A2, TMEM179, COQ8B, GOLGA3, CFC1, PHC1, FANCL, TAC4, UGT2A2, DZIP3, HFM1, ATP6V0E2-AS1, EME2, PCDHB1, TUSC3, SCG2, GPR61, PRLHR, AP3D1, PLAGL1, MEG3, MEG9, RTEL1, NCOR2, LZTR1,
GNRHR, LINC02082, MAGEF1, HDAC6, LINC00052, ALK, PTPN23, SAMD11, SGSM2, ABHD16A, TRO, ABCA7, LINC00269, EFHC1, RPH3AL, ZSWIM8, LINC01776, MDK, IFT172, TUB, RHBDD2, BICDL1, ARL1, CSH1, ALOX12P2,
MAGED2, RNF224, TTC8, RTL5, SPINT2, TENM4, CPEB1-AS1, AAAS, OTOG, MIR1179, CELSR3, MEAF6, DMRTC1B, DNAJC3-DT, EOLA2-DT, MBTPS1, GALR1, WDR17, NTN5, MIR200CHG, PEG10, CCDC30, RAB36, CNPY2, EPCIP,
ZNF23, PPP1R37, NAT16, SLC25A14, SCFD1, FAM227A, C17orf107, B9D1, GLT8D1, AP1G2, COG6, VEPH1, CBARP, ZMAT1, MBD6, RING1, DMRTA2, MIR503HG, TCTN1, IFT80, XRCC1, GPR173, CCDC24, L3MBTL1, CACNA1D,
CRHR2, MELTF-AS1, AVPR1B, SSTR5, TSPYL2, RAB3B, GSTO2, PACRG, PRR36, SSR4, BET1, FOCAD, BPIFB4, EYA1, LMX1A, UNC13A, NUDT14, FSIP2-AS1, ZNF780B, HOOK2, SEC13, BLTP1, ZRANB2, FLVCR1, LRP2BP,
TNRC6A, GRM6, HES6, NELFCD, KCNH8, LINC01567, NAA40, MAP6, RIC3, CLDN9, WDR6, STK33, TCTN2, CCDC181, ERLEC1, MAGEL2, RXRG, CFAP44, GSE1, CDK5RAP3, PTOV1, CELF6, BSCL2, ARF1, CSH2,
THAP7, NPHP4, CCR10, FKBP2, BEX1, ATG13, FNDC3A, RASD1, ABCC8, MILIP, ETV5, JAKMIP3, ZNF76, C1GALT1C1, CRMP1, TRRAP, YIPF6, CDK20, C19orf81, LINC00626, TMEM214, NUMBL, ZNF540, GJD2, BBS9
